# 3'-5' exonuclease activity

Organism: Candida parapsilosis CDC317
Source: Gene Ontology annotations
Aspect: molecular function
Evidence codes: IEA electronic annotation

Catalysis of the hydrolysis of ester linkages within nucleic acids by removing nucleotide residues from the 3' end.

Genes annotated directly (2):
- RRP6 (exosome nuclease subunit): enables, IEA
- CPAR2_700690 (putative 3'-5' exonuclease): enables, IEA

Further genes annotated to more specific terms (3):
- CCR4 (CCR4-NOT core exoribonuclease subunit)
- POP2 (CCR4-NOT core DEDD family RNase subunit)
- MRE11 (MRX complex nuclease subunit)

Identifier: GO:0008408
Synonyms: 3'-5'-exonuclease activity
Parent terms: is a exonuclease activity
Child terms with annotated genes: 3'-5'-RNA exonuclease activity (2); 3'-5'-DNA exonuclease activity (1)
